Apoptosis suppressors, FerrDb: gene and evidence
Organism: Homo sapiens
Each line gives the evidence, then the gene.

GOBP: negative regulation of apoptotic process [SUPV3L1 inhibits Apoptosis; go] -> SUPV3L1
GOBP: negative regulation of apoptotic process [CCNG1 inhibits Apoptosis; go] -> CCNG1
GOBP: negative regulation of apoptotic process [MNAT1 inhibits Apoptosis; go] -> MNAT1
GOBP: negative regulation of apoptotic process [CCL19 inhibits Apoptosis; go] -> CCL19
GOBP: negative regulation of apoptotic process [CITED2 inhibits Apoptosis; go] -> CITED2
GOBP: negative regulation of apoptotic process [SMAD5 inhibits Apoptosis; go] -> SMAD5
GOBP: negative regulation of apoptotic process [RGN inhibits Apoptosis; go] -> RGN
GOBP: negative regulation of apoptotic process [SIX1 inhibits Apoptosis; go] -> SIX1
GOBP: negative regulation of apoptotic process [STIL inhibits Apoptosis; go] -> STIL
GOBP: negative regulation of apoptotic process [SHH inhibits Apoptosis; go] -> SHH
GOBP: negative regulation of apoptotic process [TMIGD1 inhibits Apoptosis; go] -> TMIGD1
GOBP: negative regulation of apoptotic process [FYN inhibits Apoptosis; go] -> FYN
GOBP: negative regulation of apoptotic process [MDK inhibits Apoptosis; go] -> MDK
GOBP: negative regulation of apoptotic process [GFRAL inhibits Apoptosis; go] -> GFRAL
GOBP: negative regulation of apoptotic process [RXFP2 inhibits Apoptosis; go] -> RXFP2
GOBP: negative regulation of apoptotic process [RPS6KA1 inhibits Apoptosis; go] -> RPS6KA1
GOBP: negative regulation of apoptotic process [DDX3X inhibits Apoptosis; go] -> DDX3X
GOBP: negative regulation of apoptotic process [CHL1 inhibits Apoptosis; go] -> CHL1
GOBP: negative regulation of apoptotic process [PRLR inhibits Apoptosis; go] -> PRLR
GOBP: negative regulation of apoptotic process [EYA2 inhibits Apoptosis; go] -> EYA2
GOBP: negative regulation of apoptotic process [HAX1 inhibits Apoptosis; go] -> HAX1
GOBP: negative regulation of apoptotic process [WNT5A inhibits Apoptosis; go] -> WNT5A
GOBP: negative regulation of apoptotic process [CSNK2A1 inhibits Apoptosis; go] -> CSNK2A1
GOBP: negative regulation of apoptotic process [FZD9 inhibits Apoptosis; go] -> FZD9
GOBP: negative regulation of apoptotic process [NOD2 inhibits Apoptosis; go] -> NOD2
